# secondary metabolic process

Organism: Pseudomonas aeruginosa PAO1
Source: Gene Ontology annotations
Aspect: biological process
Evidence codes: IEA electronic annotation

The chemical reactions and pathways resulting in many of the chemical changes of compounds that are not necessarily required for growth and maintenance of cells, and are often unique to a taxon. In multicellular organisms secondary metabolism is generally carried out in specific cell types, and may be useful for the organism as a whole. In unicellular organisms, secondary metabolism is often used for the production of antibiotics or for the utilization and acquisition of unusual nutrients.

Genes annotated directly (1):
- str (streptomycin 3''-phosphotransferase): involved in, IEA

Further genes annotated to more specific terms (52):
PA2412, pvdT, PA0529, pchF, pvdL, pvdQ, PA4198, ambB, PA1221, PA2393, pchA, pqsC, pvcC, pchD, pqsB, fabH, PA2229, pvdP, PA3109, PA5174, pvdD, ambE, ccmC, pvdE, ccmF,
pcpS, pvdN, pvdJ, pvdH, pvdG, pqsE, fur, pvdR, PA2402, PA3327, PA3286, PA4630, PA2403, PA1401, pqsH, pqsA, imm2, pvdO, pqsD, opmQ, pvdA, pchB, pchE, PA0984, pvdF,
fpvA, pchC

Identifier: GO:0019748
Synonyms: secondary metabolism; secondary metabolite metabolic process; secondary metabolite metabolism
Parent terms: is a metabolic process
Child terms with annotated genes: siderophore metabolic process (32); toxin metabolic process (6); polyketide metabolic process (7); secondary metabolite biosynthetic process (46)
